Gene list: proteasomal protein catabolic process (GO:0010498)
Species: Danio rerio
Database: FishEnrichr library GO Biological Process 2018
Set type: genes annotated to a Gene Ontology biological process

Genes (51):
dcaf11 trim3a rad23ab psma3 psmb7 psma2a psme4a psmd12 ube2g1b si:dkey-23n7 psmb5 trim3b psmb2 smurf2 smurf1 si:ch1073-228j22 psma5 trim2a znrf1 psmb6 fbxo45 psmb3 arel1 psma4 siah2l
ube2g1a cdc34a plaa crbn rmnd5b rad23b cdc34b trim2b rad23aa hecw2a abtb1 itcha hecw1b spop ubxn2a psmb4 psma1 psmb1 psme4b armc8 psma8 itchb ube2r2 kctd17 ube2wb
psmd14
